Organism: Mus musculus
Source: Mouse Genome Informatics, Mammalian Phenotype annotations of single-gene genotypes

Genes whose perturbation gives this phenotype (33):
- Actn4 (actinin alpha 4): Actn4<tm1a(EUCOMM)Wtsi>/Actn4<tm1a(EUCOMM)Wtsi>
- Adcy9 (adenylate cyclase 9): Adcy9<tm1b(EUCOMM)Wtsi>/Adcy9<tm1b(EUCOMM)Wtsi>
- Artn (artemin): Artn<tm1Jmi>/Artn<tm1Jmi> PMID:12160745
- Atp11a (ATPase, class VI, type 11A): Atp11a<tm1a(KOMP)Wtsi>/Atp11a<tm1a(KOMP)Wtsi>
- B9d2 (B9 protein domain 2): B9d2<tm1a(EUCOMM)Wtsi>/B9d2<tm1a(EUCOMM)Wtsi>
- Cfap53 (cilia and flagella associated protein 53): Cfap53<em1(IMPC)Wtsi>/Cfap53<em1(IMPC)Wtsi>
- Chtop (chromatin target of PRMT1): Chtop<tm1a(EUCOMM)Wtsi>/Chtop<tm1a(EUCOMM)Wtsi>
- Coro1c (coronin, actin binding protein 1C): Coro1c<tm1a(KOMP)Wtsi>/Coro1c<tm1a(KOMP)Wtsi>
- Creb1 (cAMP responsive element binding protein 1): Creb1<tm1Gsc>/Creb1<tm1Gsc> PMID:17376811
- Erbb3 (erb-b2 receptor tyrosine kinase 3): Erbb3<tm2Cbm>/Erbb3<tm2Cbm> PMID:9637684
- Ffar3 (free fatty acid receptor 3): Ffar3<tm1Gzt>/Ffar3<tm1Gzt> PMID:21518883
- Gfra3 (glial cell line derived neurotrophic factor family receptor alpha 3): Gfra3<tm1Adav>/Gfra3<tm1Adav> PMID:11585795; Gfra3<tm1Hmd>/Gfra3<tm1Hmd> PMID:10482239; Gfra3<tm1Jmi>/Gfra3<tm1Jmi> PMID:12160745
- H13 (histocompatibility 13): H13<tm1b(KOMP)Wtsi>/H13<tm1b(KOMP)Wtsi>
- Kifbp (kinesin family binding protein): Kifbp<tm1a(KOMP)Wtsi>/Kifbp<tm1a(KOMP)Wtsi>
- Ltap1 (lipid transport auxiliary protein 1): 4933434E20Rik<tm1a(EUCOMM)Wtsi>/4933434E20Rik<tm1a(EUCOMM)Wtsi>
- Myo9a (myosin IXa): Myo9a<tm1b(EUCOMM)Wtsi>/Myo9a<tm1b(EUCOMM)Wtsi>
- Ngf (nerve growth factor): Ngf<tm1Gne>/Ngf<tm1Gne> PMID:8137419
- Npat (nuclear protein in the AT region): Npat<tm1b(EUCOMM)Wtsi>/Npat<tm1b(EUCOMM)Wtsi>
- Nsun2 (NOL1/NOP2/Sun domain family member 2): Nsun2<tm1a(EUCOMM)Wtsi>/Nsun2<tm1a(EUCOMM)Wtsi>
- Ntf3 (neurotrophin 3): Ntf3<tm1Jae>/Ntf3<tm1Jae> PMID:7514502; Ntf3<tm1Lfr>/Ntf3<tm1Lfr> PMID:8208292; Ntf3<tm1Par>/Ntf3<tm1Par> PMID:9405689
- Ntrk1 (neurotrophic tyrosine kinase, receptor, type 1): Ntrk1<tm1Bbd>/Ntrk1<tm1Bbd> PMID:8145823
- Phox2a (paired-like homeobox 2a): Phox2a<tm1.1Sgu>/Phox2a<tm1.1Sgu> PMID:10882479; Phox2a<tm1Jbr>/Phox2a<tm1Jbr> PMID:9115735
- Polb (polymerase (DNA directed), beta): Polb<tm1a(KOMP)Wtsi>/Polb<tm1a(KOMP)Wtsi>
- Psph (phosphoserine phosphatase): Psph<tm1a(EUCOMM)Hmgu>/Psph<tm1a(EUCOMM)Hmgu>
- Rala (Ras like proto-oncogene A): Rala<tm1a(EUCOMM)Wtsi>/Rala<tm1a(EUCOMM)Wtsi>
- Ret (ret proto-oncogene): Ret<tm1Jmi>/Ret<tm1Jmi> PMID:11641220
- Rpgrip1l (Rpgrip1-like): Rpgrip1l<tm1a(EUCOMM)Wtsi>/Rpgrip1l<tm1a(EUCOMM)Wtsi>
- Setd5 (SET domain containing 5): Setd5<tm1a(EUCOMM)Wtsi>/Setd5<+>
- Sh3pxd2a (SH3 and PX domains 2A): Sh3pxd2a<tm1b(EUCOMM)Wtsi>/Sh3pxd2a<tm1b(EUCOMM)Wtsi>
- Slc20a2 (solute carrier family 20, member 2): Slc20a2<tm1a(EUCOMM)Wtsi>/Slc20a2<tm1a(EUCOMM)Wtsi>
- Smg9 (SMG9 nonsense mediated mRNA decay factor): Smg9<tm1b(EUCOMM)Wtsi>/Smg9<tm1b(EUCOMM)Wtsi>
- Ssr2 (signal sequence receptor, beta): Ssr2<tm1b(EUCOMM)Wtsi>/Ssr2<tm1b(EUCOMM)Wtsi>
- Unk (unkempt family zinc finger): Unk<tm1a(KOMP)Wtsi>/Unk<tm1a(KOMP)Wtsi>

Phenotype: small superior cervical ganglion
reduced size of the group of neurons that is the largest of the ganglia of the sympathetic trunk; normally lies at the base of the skull and innervates the head and neck
Identifier: MP:0001015
Synonyms: decreased superior cervical ganglion size; reduced superior cervical ganglion size; small ganglion cervicale superius
Parent terms: is a abnormal superior cervical ganglion morphology
